Organism: Rattus norvegicus
Source: miEAA, miRWalk GO mature

microRNAs (15):
- rno-let-7a-5p
- rno-let-7b
- rno-let-7b-5p
- rno-let-7c-5p
- rno-let-7d-3p
- rno-let-7i
- rno-let-7i-5p
- rno-miR-129-5p
- rno-miR-138-5p
- rno-miR-185-5p
- rno-miR-223-3p
- rno-miR-320-3p
- rno-miR-338-3p
- rno-miR-382-5p
- rno-miR-92a-3p

microRNA set: GO0005200 structural constituent of cytoskeleton
